sick
Homo sapiens, Harmonizome dataset GeneRIF Biological Term Annotations

Set type: biological term
Association: gene-biological term associations from literature-supported statements describing functions of genes
Measurement: association by literature curation

Genes (11):
- HLA-DRB1 (major histocompatibility complex, class II, DR beta 1)
- SCN5A (sodium voltage-gated channel alpha subunit 5)
- PNPLA6 (patatin like domain 6, lysophospholipase)
- VWF (von Willebrand factor)
- AGT (angiotensinogen)
- MBL2 (mannose binding lectin 2)
- NOS3 (nitric oxide synthase 3)
- GJA5 (gap junction protein alpha 5)
- MYH6 (myosin heavy chain 6)
- ADRA2B (adrenoceptor alpha 2B)
- DIO2 (iodothyronine deiodinase 2)
